# regulation of amide metabolic process

Organism: Homo sapiens
Source: Harmonizome dataset GO Biological Process Annotations 2023
Set type: biological process
Association: gene-biological process associations from curated gene annotations
Measurement: association by literature curation

Any process that modulates the frequency, rate or extent of the chemical reactions and pathways involving amides. (Gene Ontology, GO_0034248)

Genes (42):
APP, ATXN2, CYFIP1, DDX25, DUS3L, EIF2B4, EIF2S1, EIF4E, ELP1, ELP2, ELP3, ELP4, ELP5, ELP6, FOXO3, GCN1, GEMIN5, GRM5, MAPKAPK5, METAP1, METTL18, MSI1, MSI2, MTPN, NANOS3,
NOLC1, NR1H4, PCIF1, PGAM1, PICALM, PKP3, PRKCD, PUM3, RBM3, RBM4B, ROCK1, RPL10, SAMD8, TCOF1, TIGAR, TMED10, TSC1

Link: http://amigo.geneontology.org/amigo/term/GO_0034248
